Organism: Homo sapiens
Source: ChEA3 tissue library, lymphatic
Content: genes co-expressed with the factor in samples of this tissue

Co-expressed genes (300):
RAPGEF5 STAB2 DICER1 OIT3 FLT1 ITGA1 ZEB2 TACC1 AGFG1 CD93 EGLN1 DUSP7 NDST1 QKI OR5BP1P PCDH17 MTRNR2L1 SUCNR1 NAV3 DYSF ETS2 PEAK1 C2CD2 TET2 PCDH12
MESTP1 AFAP1L2 ROCK2 WDFY3 INSR EPHA8 PIK3C2A TMTC1 OR5AO1P SMAD4 USP24 MTRNR2L8 LYVE1 SEC14L1 HIPK3 RP11-136F16.2 TRIP12 RGL1 TIMP3 SLC40A1 HECW2 PTPRB RAPGEF2 IQGAP1 IGHG2
DAB2 RP11-648L3.1 ARHGAP5 SNX18 PITPNM3 C1QC CSF1R SP1 RNF144A SDK1 TTC7B CD36 CYRIA MCTP1 APC TLN1 WAPL TRIM2 ELOA3P HMOX1 SIPA1L1 MMP8 ASAP1 ADAMTS2 SNX18P4
TCHH TBCAP2 MCC MTAPP2 TGFBR3 MAGI1 BPIFA3 FRMD4B CDH4 ZEB1 NAT8B FRMD4A OPCML RAPH1 PDSS1P1 RP11-185O21.1 TNS3 PCDH7 ARHGAP28 EPB41L3 RBMS1P1 SDC3 AC004945.1 PDGFRA EFNB1
USP25 FGF13 IFNAR1 DIP2B ADGRE2 SPRED1 HYAL2 CHRM2 FGF12 FRMD3 GABRB2 RPS3AP32 STAB1 PLEKHG5 ADAMTS9 CPT1C FBXO15 ZNF37A RAP2B F8 ZNF609 LAMC3 DCHS1 TNS1 EIF4A1P1
ADAM32 HSPA8P16 MAFB MYH9 ZMIZ1 RP11-676B18.2 NLRC4 ICE1 RTN1 MTND5P32 TNKS2 ADAMTS5 NOS3 XCR1 MRC1 APLNR MTCYBP23 LRRC25 RAI14 BAZ1A PLXNB2 OR5G1P P3H2 CPEB4 P2RY6
LRMDA MTRNR2L6 ZC3HAV1L SLK PTGER4P2 DST ADGRF5 OLFML2A TGFBR2 FNIP2 CD163 CD163L1 CLASP2 OR5BQ1P SYNE1 PICALM VCAM1 CCNJL FLT3 CEP350 PLVAP MTRNR2L10 IGHJ4 PLCB1 KALRN
CACUL1 TRAK2 LYST RAB11FIP5 USP32 NCF2 SLAIN2 CDH11 SLIT2 DYRK1A SHOC1 ASTN1 PBX3 BMP2 TIGD1 MTRNR2L12 NKX2-5 PHF3 RNFT1P2 PDZD8 ITGA2 RIN2 WSCD1 ZNF160 VPS13D
LRRC74A TLNRD1 SIRPB1 COL4A2 MEST RP11-1110J8.1 COL21A1 SHROOM4 SLC12A6 TLK2 ARPIN LGMN OVCH1 IPMK RP11-848G14.5 TDRD6 CTC-507E2.2 XPO7 GOLGA5P1 CORIN MTR SPTBN1 SELENOP PLEKHG1 KLF3
SETD2 IFNK RP11-62G11.1 PRR5L SLC16A9 CAPRIN1 FGL2 AJAP1 SIPA1L2 NRP1 TAS2R41 AC018463.4 RFLNB EXT1 IL6ST NR5A2 RP11-335M9.1 RP11-386I14.3 CCNG1P1 PIAS1 NIN RNF169 CACHD1 RP11-759A9.2 CTD-2183H9.3
CRIPTO SPAG9 RIPOR3 CD55 FMNL2 TNC HS3ST4 PLAGL1 RBM27 ZBTB34 TRIO PCDHA3 DIAPH2 NOTCH3 ZNF746 NOTCH1 RP11-93M12.1 PAPOLA NAMPT RP11-925D8.3 KDM3B MAPK1 SPHKAP JAK1 MTRNR2L11
LRCH1 ZNF299P RP3-400B16.2 NIPBL SIGLEC1 IGHJ5 PPM1F RP11-432N13.2 IL1R2 OR56B2 KCNJ5 MTMR10 ARHGAP31 ATE1 NTN4 GFRA2 CCL23 CDK17 RP11-399F4.1 SEMA3D GRN NFASC BAZ1B MED13 RP1-172N19.3

Transcription factor: ZNF366 (zinc finger protein 366)
